Organism: Mus musculus
Source: DIANA-TarBase v9

Targets supported by HITS-CLIP (5):
- Casc3 (exon junction complex subunit)
- Cdk6 (cyclin dependent kinase 6)
- Igsf9 (immunoglobulin superfamily, member 9)
- Nfya (nuclear transcription factor-Y alpha)
- Wnk1 (WNK lysine deficient protein kinase 1)

microRNA: mmu-miR-12202-3p
